# oligospermia

Organism: Rattus norvegicus
Source: Alliance of Genome Resources disease annotations
Evidence codes: IAGP association of genotype and phenotype; IEA electronic annotation

A male fertility issue defined as a low sperm concentration in the ejaculate.

Associated genes (6):
- Bckdk (branched chain ketoacid dehydrogenase kinase): implicated, IAGP PMID:27472223
- Taf7 (TATA-box binding protein associated factor 7): implicated via orthology, IEA based on TAF7 (Sce)
- Brdt (bromodomain testis associated): implicated via orthology, IEA based on BRDT (Hsa)
- Taf7l (TATA-box binding protein associated factor 7-like): implicated via orthology, IEA based on TAF7 (Sce)
- Taf7l-ps1 (TAF7-like RNA polymerase II, TATA box binding protein (TBP)-associated factor, pseudogene 1): implicated via orthology, IEA based on TAF7 (Sce)
- Cenpa (centromere protein A): implicated via orthology, IEA based on CSE4 (Sce)

Further genes annotated to more specific terms (12):
- Ppp4c (protein phosphatase 4, catalytic subunit)
- Cfap221 (cilia and flagella associated protein 221)
- Cfap70 (cilia and flagella associated protein 70)
- Fshb (follicle stimulating hormone subunit beta)
- Spata20 (spermatogenesis associated 20)
- Poc1b (POC1 centriolar protein B)
- Ccdc157 (coiled-coil domain containing 157)
- Mlx (MAX dimerization protein MLX)
- Cfap58 (cilia and flagella associated protein 58)
- Agfg1-ps1 (ArfGAP with FG repeats 1, pseudogene 1)
- Agfg1 (ArfGAP with FG repeats 1)
- Cfap61 (cilia and flagella associated protein 61)

Identifier: DOID:14228
Synonyms: hypospermatogeneses; hypospermatogenesis; Low Sperm Count; low sperm counts; oligozoospermia
Parent terms: is a male infertility
Child terms with annotated genes: primary ciliary dyskinesia 55 (1); oligoasthenoteratozoospermia (10); hypogonadotropic hypogonadism 24 without anosmia (1)
